# root caries

Organism: Rattus norvegicus
Source: Alliance of Genome Resources disease annotations
Evidence codes: IEA electronic annotation

Dental caries involving the tooth root, cementum, or cervical area of the tooth.

Associated genes (1):
- Alb (albumin): marker via orthology, IEA based on ALB (Hsa)

Identifier: DOID:14089
Synonyms: cementum caries; Cervical Caries; Cervical Cary; dental caries of root surface
Parent terms: is a dental caries
